Disease: Cornelia de Lange syndrome 5
Species: Rattus norvegicus
Database: Alliance of Genome Resources disease annotations
Description: A Cornelia de Lange syndrome that has material basis in by mutation in the HDAC8 gene on chromosome Xq13.
Identifier: DOID:0080509
Synonyms: CDLS5; HDAC8-RELATED CONDITION
Parent terms: is a X-linked dominant disease; is a Cornelia de Lange syndrome
Evidence codes: IEA electronic annotation

Associated genes (1):
- Hdac8 (histone deacetylase 8): implicated via orthology, IEA based on HDAC8 (Hsa), Hdac8 (Mmu)
